Organism: Rattus norvegicus
Source: Rat Genome Database Pathway Ontology annotations
Evidence codes: ISO sequence orthology

Genes annotated directly: ISO from SMPDB (23):
- Sptlc1 (serine palmitoyltransferase, long chain base subunit 1)
- Enpp7 (ectonucleotide pyrophosphatase/phosphodiesterase 7)
- Sgpl1 (sphingosine-1-phosphate lyase 1)
- Sgms1 (sphingomyelin synthase 1)
- Ugcg (UDP-glucose ceramide glucosyltransferase)
- Galc (galactosylceramidase)
- Gal3st1 (galactose-3-O-sulfotransferase 1)
- Acer1 (alkaline ceramidase 1)
- Arsa (arylsulfatase A)
- B4galt6 (beta-1,4-galactosyltransferase 6)
- Sgpp2 (sphingosine-1-phosphate phosphatase 2)
- Glb1 (galactosidase, beta 1)
- Degs2 (delta(4)-desaturase, sphingolipid 2)
- Sphk2 (sphingosine kinase 2)
- Ugt8 (UDP glycosyltransferase 8)
- Neu3 (neuraminidase 3)
- Cerk (ceramide kinase)
- Plpp1 (phospholipid phosphatase 1)
- Gba1 (glucosylceramidase beta 1)
- Sptlc2 (serine palmitoyltransferase, long chain base subunit 2)
- Gla (galactosidase, alpha)
- Acer3 (alkaline ceramidase 3)
- Kdsr (3-ketodihydrosphingosine reductase)

Pathway: Krabbe disease pathway
An autosomal recessive metabolic disorder caused by a deficiency of galactosylceramidase leading to intralysosomal accumulation of galactolipids such as galactosylceramides and psychosine.
Identifier: PW:0002021
Synonyms: beta galactocerebrosidase deficiency pathway; diffuse globoid body sclerosis pathway; galactosylceramide beta-galactosidase deficiency pathway; globoid cell leukodystrophy disease pathway; globoid cell leukodystrophy pathway; Krabbe's disease pathway
Parent terms: is a nervous system lysosomal storage disease pathway
